GO term: GPI anchor phospholipase D activity
Species: Gallus gallus
Database: Gene Ontology annotations
Description: Catalysis of the reaction: glycoprotein phosphatidylinositol + H2O = phosphatidate + glycoprotein inositol, by cleavage of the second phosphodiester bond between the phosphate and phospholipid.
Identifier: GO:0004621
Synonyms: glycoprotein-phosphatidylinositol phosphatidohydrolase activity; glycosylphosphatidyl inositol-anchor protein phospholipase D activity; GPI-PLD activity
Parent terms: is a D-type glycerophospholipase activity
Aspect: molecular function
Evidence codes: IBA biological aspect of ancestor; IEA electronic annotation

Genes annotated directly (1):
- GPLD1 (glycosylphosphatidylinositol specific phospholipase D1): enables, IEA; IBA
